Organism: Homo sapiens
Source: Harmonizome dataset HPO Gene-Disease Associations
Set type: phenotype
Association: gene-phenotype associations by mapping disease genes to disease phenotypes
Measurement: association by data aggregation

Genes (46):
POLR1C, PTEN, TCOF1, PORCN, GNAI3, FAT4, FRAS1, BMP4, GSC, EDN1, SALL4, POLR1D, AKT1, RPL26, SOST, COL7A1, ORC1, B3GLCT, POMT1, SMC1A, GLI3, TWIST1, SF3B4, ORC6, PAX1,
SIX1, GRIP1, CDC6, HDAC8, CDT1, DCHS1, FREM2, SIX5, FGFR3, EYA1, NIPBL, ERF, CHRNG, ORC4, FGFR2, SIX6, SMC3, TSHZ1, EFTUD2, RAD21, TP63

Set: abnormality of the auditory canal
An abnormality of the External acoustic tube (also known as the auditory canal). (Human Phenotype Ontology, HP_0000372)
Link: http://compbio.charite.de/hpoweb/showterm?id=HP:0000372
